Organism: Homo sapiens
Source: miEAA, NPInter mature

microRNAs (11):
hsa-miR-610, hsa-miR-3160-3p, hsa-miR-3153, hsa-miR-494-3p, hsa-miR-183-3p, hsa-miR-885-3p, hsa-miR-4261, hsa-miR-630, hsa-miR-2110, hsa-miR-1207-3p, hsa-miR-593-3p

microRNA set: DDX41
